OMIM Gene-Disease Associations
Organism: Homo sapiens
Source: Harmonizome
Disease- or phenotype-causing gene mutations for heritable human diseases or phenotypes curated from biomedical publications

TEK (venous malformations, multiple cutaneous and mucosal)
SPINT2 (diarrhea 3, secretory sodium, congenital, syndromic)
LMNA (cardiomyopathy, dilated, 1a)
GRM6 (night blindness, congenital stationary (complete), 1b, autosomal recessive)
DBH ([dopamine-beta-hydroxylase activity levels, plasma])
SELENON, TPM3 (myopathy, congenital, with fiber-type disproportion)
RAD54B, RAD54L (lymphoma, non-hodgkin, somatic)
CD8A (cd8 deficiency, familial)
BTK (agammaglobulinemia, x-linked 1)
CFC1, GDF1 (double-outlet right ventricle; OMIM mapping confirmed by DO. [SN]. (Human Disease Ontology, DOID_6406))
MCFD2 (factor v and factor viii, combined deficiency of)
SPG7 (spastic paraplegia 7, autosomal recessive)
MAGT1 (immunodeficiency, x-linked, with magnesium defect, epstein-barr virus infection and neoplasia)
TRPV4 (scapuloperoneal spinal muscular atrophy)
CDH15 (mental retardation, autosomal dominant 3)
APC (brain tumor-polyposis syndrome 2)
EPB41L1 (?mental retardation, autosomal dominant 11)
RPS29 (diamond-blackfan anemia 13)
CLCF1 (cold-induced sweating syndrome 2)
SBF1 (?charcot-marie-tooth disease, type 4b3)
STXBP2 (hemophagocytic lymphohistiocytosis, familial, 5)
CYP2B6 ({efavirenz central nervous system toxicity, susceptibility to})
RECQL4 (rapadilino syndrome)
LPL ([high density lipoprotein cholesterol level qtl 11])
HLA-B ({synovitis, chronic, susceptibility to})
FOXP1 (mental retardation with language impairment and autistic features)
SCN3B (atrial fibrillation, familial, 16)
RUNX2 (metaphyseal dysplasia with maxillary hypoplasia with or without brachydactyly)
KRT14, KRT5 (epidermolysis bullosa simplex, dowling-meara type; Epidermolysis bullosa simplex, Dowling-Meara type (EBS-DM) is a basal subtype of epidermolysis bullosa simplex (EBS, see this term) characterized by the presence of generalized vesicles and small blisters in grouped or arcuate configuration. (Orphanet Rare Disease Ontology, Orphanet_79396))
ITIH4, PPP1R17 ({hypercholesterolemia, susceptibility to})
